8305C_THYROID
Homo sapiens, Harmonizome dataset CCLE Cell Line Proteomics

Anaplastic Thyroid Cancer cell line (Cancer Cell Line Encyclopedia)

Link: https://depmap.org/portal/cell_line/8305C_THYROID
Set type: cell line
Association: gene-cell line associations by differential expression of genes across cell lines
Measurement: protein expression by mass spectrometry

Genes (327):
ZFYVE9, MBD4, DOK3, SLU7, BORCS7, HMCES, FCRLA, CREB3L2, FMC1, ENSA, SARM1, MRPL30, ANKRD10, ARL3, IRF2BP2, CERS2, DNLZ, REXO1, VTI1B, QTRT1, REL, ARK2N, SHTN1, DKK1, UBR3,
PRUNE1, HAT1, KRAS, CDAN1, MBNL2, ACIN1, FAM89B, TYMS, MNAT1, CDK11B, FRMD5, PPP1R3D, EEF1B2, CGAS, KLHDC4, MECOM, RHBDF2, SVIL, SMNDC1, EPS8, PRAF2, SACK1F, CENPS, ACTR2, EFHD1,
SEC31A, RPS6KA4, PRKRIP1, CARHSP1, EHD1, PHLDA3, ITGB1BP1, CZIB, SH2B1, LAD1, CPNE8, SEMA3C, GPR107, ACACB, IFT88, TCAF1, NBN, CIAO3, SF3B3, INAVA, CS, MYG1, CENPU, P2RX4, CELSR2,
SPC24, PPA2, COQ8B, GAS6, NOL11, CRYZ, EXOC3L4, ZBTB40, PAFAH1B3, DENND2B, CDK4, GPX2, ARID3A, RBM33, ZFYVE27, SCHIP1, API5, BCL7A, PHC3, PABPC1, SDCBP, NCAPG, HDAC5, MAPK14, SEC14L2,
WASL, UNC119, NUP93, NRBF2, ELF1, C2orf69, ZNF185, RGS19, RRM1, CYP4F11, PARN, UBE2V2, SMN1, CLN5, STK26, PDE3B, GPATCH4, SPOP, HECTD4, PTGES3, AGRN, SCRN1, NARS1, ACOX1, VKORC1,
PPP1R2, PPM1A, ATP13A2, RHBDD2, HEATR3, CHMP7, KPNB1, ARHGAP39, VRK2, RBPMS2, CNN3, SMU1, LIPT2, CHST14, KDM4A, THOC2, KBTBD11, BOLA1, VAMP5, CLSPN, GTF2A1, RAB6A, SEPTIN9, UCK2, ITGA6,
GTPBP4, ZNF787, RPS26, MRPL49, GULP1, UCHL5, RNF25, JTB, ACTR5, MAPK12, YAF2, AFDN, TPX2, MLXIP, CCDC12, RAB11FIP1, ITPKB, ARHGEF16, JPT1, NADK, DDX56, DAP, PTPN13, YWHAG, HSPA2,
TBL3, RAB11FIP4, TOPBP1, SPINT1, HLA-B, TMA7, CHAMP1, EIF2B3, ASXL1, ELK1, PPP1CC, GHDC, RHBDD3, CYB5R2, ARHGAP31, CTDSPL, RENBP, SERPINB5, EEF1A1, MICU2, AGAP1, CRYZL1, RAPGEF6, NXT1, USP8,
ESCO2, MRPS12, DCAF10, HSD17B4, VPS13C, VPS29, RANGAP1, ZNF771, FAS, DNAJC13, ABLIM2, WDR77, GCFC2, PCID2, NPNT, CDK19, MCM3, OSBPL8, MRTFB, LARP4B, GUK1, ZNF646, ARHGAP35, ARSL, MT2A,
TRPM4, RPS29, KDELR3, SOX13, MAST2, PHB2, MRPL20, SLX4, NDUFS7, PIR, PDHB, LTV1, MYSM1, MRPL53, CCP110, IFT20, NPRL2, ZFYVE21, UBA2, EPCAM, AAAS, ARHGAP42, NOP10, NKIRAS2, IPO5,
NLN, LYPLA1, ISG20L2, RBM5, TCTN3, SDHB, RRP9, POLDIP3, TRIP12, CCAR1, RBM23, SCO1, ITPKA, RAB11FIP3, PIK3CA, ERH, SLC30A6, AGL, ARFGAP3, DYSF, FLI1, CLK1, NUP58, CAMKK1, DECR2,
TUBE1, CHCHD2, RBSN, TPST1, TBC1D22A, FNBP4, HMGXB4, QRSL1, LEMD2, AGPS, COX6B1, COQ9, CHAF1B, COG6, MED7, PASK, PARD3, NEK9, MANEA, PABIR2, MPRIP, MAPK8IP3, ALG11, LEF1, SLC25A35,
CNTROB, SEPSECS, LYSMD2, ABCD3, DDX60, FDX1, PELO, CUEDC2, PABPC4, AP5S1, VBP1, ARHGAP11A, LSM14B, FAM20B, RALA, TUT1, DLG3, ID3, R3HCC1L, DDIT3, RAB15, SIRT1, INPP5D, FLOT1, SOX9,
ILF3, DDX6
